ADORA1 messenger RNA (ADORA1 mRNA)
Therapeutic Target Database, clinical trial target

Gene: ADORA1
Synonyms: Adenosine receptor A1 (mRNA); A(1) adenosine receptor (mRNA)
Class: mRNA target
Function: The activity of this receptor is mediated by G proteins which inhibit adenylyl cyclase. Receptor for adenosine.

Drugs by highest clinical status
Phase 2: Neladenoson bialanate (agonist)
Discontinued in Phase 2: EPI-2010
